Organism: Homo sapiens
Source: Human Reference Atlas ASCT+B tables
Organ: allen brain
References: https://doi.org/10.64898/2025.12.15.694522

Gene markers (2):
KIT, LINC00298

Cell type: LAMP5-CXCL14 GABA, allen brain
Located in: brain
